Vitamin D3
Homo sapiens, DSigDB

Evidence: PubChem bioassay activity

Targets (12):
- ABCB1 (ATP binding cassette subfamily B member 1)
- ALOX15 (arachidonate 15-lipoxygenase): Potency 15.8489 uM
- AR (androgen receptor): Potency 19.3174 uM; AR Potency (uM) 67.9623 uM
- CYP3A4 (cytochrome P450 family 3 subfamily A member 4): Potency 31.6228 uM
- EHMT2 (euchromatic histone lysine methyltransferase 2): Potency 15.8489 uM
- ESR1 (estrogen receptor 1): Potency 15.8489 uM
- GMNN (geminin DNA replication inhibitor): Potency 23.715 uM
- HSPB1 (heat shock protein family B (small) member 1): Ratio Potency (uM) 51.3984 uM
- MAPT (microtubule associated protein tau): Potency 22.3872 uM
- NFE2L2 (NFE2 like bZIP transcription factor 2): Ratio Potency (uM) 20.6824 uM; Potency 21.4916 uM; Potency 23.7101 uM
- PPARG (peroxisome proliferator activated receptor gamma): Potency 54.4439 uM
- VDR (vitamin D receptor): Potency 25.1189 uM
